Organism: Xenopus tropicalis
Source: Gene Ontology annotations
Aspect: molecular function
Evidence codes: IEA electronic annotation

Genes annotated directly (3):
- acaa1: enables, IEA
- hadhb (hydroxyacyl-CoA dehydrogenase trifunctional multienzyme complex subunit beta): enables, IEA
- scp2 (sterol carrier protein 2): enables, IEA

GO term: acetyl-CoA C-myristoyltransferase activity
Catalysis of the reaction: myristoyl-CoA + acetyl-CoA = 3-oxopalmitoyl-CoA + CoA.
Identifier: GO:0050633
Parent terms: is a myristoyltransferase activity
